Organism: Homo sapiens
Source: Harmonizome dataset HPO Gene-Disease Associations
Set type: phenotype
Association: gene-phenotype associations by mapping disease genes to disease phenotypes
Measurement: association by data aggregation

Genes (326):
NDUFB9, DPM1, CFAP53, POLG2, TMEM165, YARS2, CHRNA4, SFTPC, MATR3, CHRNB1, TRPV4, VWF, NDUFAF1, GJB1, PAX2, DYNC1H1, GLI2, NIPA1, COX10, DPYS, JAG1, COQ8A, ATP1A2, SDHAF1, HNF1B,
ITPR1, TTC19, RANBP2, CPOX, FLCN, PFKM, SIX3, MTFMT, SALL4, KLHL41, CYP2U1, CLCN1, KANSL1, PAK3, WNT10B, PRX, DES, FGFR2, TWIST1, SLC10A2, POMT2, COL18A1, PITX1, NPHS2, GDF6,
TUBB3, FH, CSPP1, AUH, PRRX1, ASS1, SGCA, PDGFB, TH, CACNA1S, MUSK, NDUFAF2, TSFM, NR3C2, POLG, SCN1A, TTR, ARHGAP31, MET, ATL1, FMR1, SLC7A7, DEPDC5, TOR1A, PLP1,
COL6A3, DPAGT1, PRKCG, QDPR, F10, SRD5A2, ZBTB18, ERCC4, PTCH1, PAX3, NDUFAF6, HGSNAT, PAFAH1B1, SELENON, NDUFV1, MBTPS2, GFI1B, PRODH, SFXN4, DHCR24, NKX2-1, FBXL4, ANO3, GAN, SUCLG1,
TMEM216, C19orf12, FKTN, ASAH1, SMS, SGCE, AGRN, ACTA1, GBA1, ZFYVE26, MN1, TPK1, GATA2, PDHA1, PRPF31, LGI1, ABHD12, CANT1, MPV17, PMP22, TSC1, AGK, DCC, LRRK2, ROGDI,
SLC7A9, PRRT2, CFH, LMNA, ATXN10, SLC52A2, NDUFA1, GP6, GJB6, DPYD, SLX4, SPAST, CD3G, EOGT, EHHADH, SLC25A15, AASS, PTPRO, FBXO38, CHRNE, GABRG2, SCN1B, NDUFA10, NME1, FTL,
TNFRSF13C, PRNP, NPC1, SMAD9, NDUFS1, FKBP14, SYNE2, RAD51, FOXRED1, DARS2, KRIT1, NOP10, TPM2, BUB1B, NDUFS7, TBXAS1, PRICKLE2, SH3TC2, PCSK1, CLCN5, SLC5A2, COL6A2, KRT86, MEGF10, PLA2G6,
NIPBL, POLR3A, PRCC, HESX1, ACY1, FGF23, THAP1, ERCC1, MTRFR, CREBBP, MPZ, F7, NDUFS3, CD3E, RYR1, EGR2, MNX1, TTN, REEP1, SLC30A10, MFN2, TUBG1, SPR, NDUFA11, GRIN2A,
TPM3, POMT1, GCH1, FKRP, SURF1, VHL, PGK1, OPA1, NDUFS4, CEP57, SLC2A1, NDUFA9, TUBB4A, SUFU, KRT5, KCNQ2, ANTXR2, MITF, INPP5E, SCN2A, GNAS, NDUFV2, KRT83, CRELD1, DLD,
SYNE1, SCN4A, NDUFS2, BMPR2, SPTAN1, CACNA1A, MYOT, TRIM32, PROC, DHFR, AMACR, CHRNA1, POMGNT1, EYA1, ATP1A3, PITX2, BICD2, NUBPL, CAV1, SLC3A1, TBC1D24, RAD21, PNPLA2, AMELX, SDHB,
COL4A1, TERC, ALDH5A1, TRAPPC11, NDUFS8, NDUFA12, NDUFAF4, CTC1, KIF5A, SEMA3E, NDUFAF5, PTCH2, ZNF423, NDUFS6, DRD2, ANO5, CHD7, SMPD1, CD27, KIF7, COX15, GJC2, HSD11B2, SERPINA6, PDHX,
CFD, CEP164, MRPL44, AARS1, ATRX, SCN9A, SLC29A3, NEFL, COQ2, TK2, PSAP, TSC2, EBP, LAMP2, SETX, MPC1, BCS1L, APC, NDUFA2, COL6A1, NDUFB3, SOX10, MYH7, KRT81, GMPPB,
GATA1, PUF60, DCX, SHH, PHEX, HYCC1, GLYCTK, ALAS2, HADH, SDHA, G6PC3, TCTN3, GLI3, COL4A2, NF2, DCAF17, CHRND, KRT14, ADA2, RAPSN, NDUFAF3, OCLN, MCCC1, HSD17B4, F2,
KCNA1

Gene list: phenotypic variability
A variability of phenotypic features. (Human Phenotype Ontology, HP_0003812)
Link: http://compbio.charite.de/hpoweb/showterm?id=HP:0003812
